Relations of Homo sapiens SRPX in MSigDB transcription factor motif sets, through Pathway Commons

SRPX has its expression controlled by BPTF; LEF1; MAZ; PAX2; REPIN1; STAT5A; STAT5B; TCF12.